Organism: Caenorhabditis elegans
Source: Gene Ontology annotations
Aspect: biological process
Evidence codes: IMP mutant phenotype

Genes annotated directly (1):
- rhy-1 (Regulator of hypoxia-inducible factor 1): involved in, IMP PMID:16980385

GO term: negative regulation of cellular response to hypoxia
Any process that stops, prevents or reduces the frequency, rate or extent of cellular response to hypoxia.
Identifier: GO:1900038
Synonyms: down regulation of cellular response to hypoxic stress; down regulation of cellular response to lowered oxygen tension; down-regulation of cellular response to hypoxic stress; down-regulation of cellular response to lowered oxygen tension; downregulation of cellular response to hypoxic stress; downregulation of cellular response to lowered oxygen tension
Parent terms: is a negative regulation of cellular process; is a negative regulation of response to stimulus; is a regulation of cellular response to hypoxia
Regulates: negatively regulates cellular response to hypoxia
